# ZNF263 (zinc finger protein 263)

Organism: Homo sapiens
Source: ChEA3 tissue library, lymphatic
Content: genes co-expressed with the factor in samples of this tissue

Co-expressed genes (300):
ADAM11, BARHL1, AC000095.9, RP11-20I20.1, AQP10, DLX4, CYP2D8P, CCER2, MTCO3P43, MTND3P22, DUX4L32, RP1-203P18.1, RP11-666O2.4, VTI1BP4, IRX2, INSM1, CELF3, SHISAL2B, C18orf63, CBLL2, AC104057.1, CICP9, AC092568.1, AK4P6, MTCO1P21,
SOX1, PCDHB18P, RP11-321E2.8, CDK5R2, AC004022.8, UNCX, RP11-321E2.7, AL357140.1, RP11-321E2.9, ATOH1, MTND5P8, NEUROD4, REXO1L6P, CTC-575C13.4, DYNLL1P1, RP11-551G24.3, RP11-447H19.2, AC009948.7, AC136352.2, RP11-234A1.1, FAM166AP2, LUZP4, CEACAMP11, CUL4AP1, RP11-560B16.5,
KCTD9P3, AKIRIN1P1, AL356806.3, RP11-272P10.3, VN1R69P, YPEL5P3, SGO1P1, RP11-311D14.1, C2orf69P3, GRXCR1, CRHR2, RP11-713C19.2, KCND2, SOD2P1, CRIPTOP2, SEZ6L, ZNF859P, SAGE2P, TMEM25, BCO1, RCOR2, UBE2V1P11, PKIB, OR4D9, ADAM24P,
OR4C13, RP3-481A17.1, ZNF479, MTND1P35, POU4F2, RP11-552O4.2, OR7C1, RPS3AP39, USH2A, KRT18P20, RP1-136J15.5, RP6-159A1.2, RP13-638C3.6, RP1-4G17.5, ZNF536, SALL3, FAM90A17, RAX, TFAP2B, RP11-404F10.6, RP11-249L21.4, PAICSP4, RP11-697H10.1, DNAJB3P, KCNJ18,
RP11-568G20.2, RPL18AP15, SNRPD2P1, EZH2P1, RP5-837M10.1, ELOA3BP, HMGB1P46, OSBPL9P2, SKA2P1, SHC1P1, AC104131.1, SYT8, POU1F1, RAC1P4, BRAFP1, RP11-65E22.2, ACTL6B, RP11-25J3.2, MSH4, XPOTP1, AP000361.2, RP11-211A18.2, ELAVL3, ASIC4, ESRRG,
GAPDHP24, RP4-614C10.1, PSAPL1, KCNMB3P1, FCN2, CLK2P1, TCP10L3, RP11-656G20.1, IGFBPL1, AC234582.1, SPMAP2, PANX3, RBFOX1, HNRNPH1P3, PTTG3P, NHLH1, RP13-492C18.2, SRRM3, SPATA46, SEMA3E, CTC-441N14.4, SLC31A1P1, HEPACAM2, TMEM240, THAP12P1,
SLC8A2, YBX1P1, RP11-301G23.1, RP4-792G4.3, CCDC187, CEACAMP10, POLR3DP1, ZMAT4, AC005477.1, AC016734.2, ZIM2, CD164L2, BEST2, MSI1, KLHL10, BCRP7, SINHCAFP2, PCNPP5, TPI1P1, ISL1, RP1-179P9.3, TTLL8, ZNF676, PDIA2, YWHAEP5,
RPS3AP34, RP11-160C18.2, SLITRK1, EIF4BP2, PCDH8, PRDX1P1, SSX9P, ELAVL4, NACA2, ATRNL1, USH1G, RP11-529F4.1, LRTM2, PSG6, CHCHD2P6, KRT36, RP1-99E18.2, CYCSP48, CHST9, PCLO, STK32A, KCNQ2, PHB1P5, NOTUM, CHEK2P2,
SHC3, HMGB1P11, SLC47A2, MTATP6P26, AC021106.1, FDPSP2, LMOD2, PBOV1, SLC13A1, RP11-101E3.5, TMEM253, RP11-475E11.9, WDR88, TAC3, RGS8, ALLC, HNRNPCP6, DPP10, YWHAZP4, CNPY1, RP11-240E2.2, SPTBN4, LDHAL6FP, AC145141.1, NRXN1,
ACAN, POU3F2, RPS2P48, CPNE6, FEM1A, GRM8, FGF17, CFAP61, AHCYP4, RPL7P11, CHRNA6, AVIL, HMGN2P3, ATP2B3, POU5F1P4, ASB11, HNRNPA1P15, NPM1P35, PTPRQ, ADGRA1, RPH3A, PSG9, AQP4, RRM2P3, SPHAR,
TTL, DPY19L2P1, GRID2IP, RP11-79L9.2, BRINP1, RP11-61N20.3, PHYHIPL, NANOGP1, REPS1, ADCYAP1, C12orf56, CNTNAP5, SPDYE7P, KCNH1, CTB-16J4.1, MC2R, KIRREL2, RP11-369K16.1, BRICD5, KISS1R, SYT13, TUBB8, FP325317.1, PCDHB12, DBF4P1,
YWHAZP2, KCNH7, SSXP10, RP11-488L18.1, HTR1F, DACH1, ZPR1P1, MYOZ2, ONECUT2, VWC2, DPPA4, CLEC18C, CCNL1, RP11-110J1.2, KCNH6, ATP8A2, PSG1, MYO3A, MYO15A, TRIM45, ACRV1, COL22A1, SERINC4, LONRF2, KLHDC8A
